Gene set: PMC3109102 F1
Species: Homo sapiens
Database: Enrichr library PFOCR Pathways 2023
Study: PMC3109102
Set type: genes read from a pathway figure of a published paper
Resource: https://pfocr.wikipathways.org/

Genes (9):
CASP3, PTEN, CASP8, MTOR, APAF1, BRAF, CASP9, DIABLO, MDM2
